Kinase: YES1 (YES proto-oncogene 1, Src family tyrosine kinase)
Species: Homo sapiens
Database: KEA3, mentha library
Content: binding partners from mentha

Interacting proteins (147):
- ABI1 (abl interactor 1)
- ACBD7 (acyl-CoA binding domain containing 7)
- ACSL3 (acyl-CoA synthetase long chain family member 3)
- ADAM15 (ADAM metallopeptidase domain 15)
- AIP (AHR interacting HSP90 co-chaperone)
- ALOX5 (arachidonate 5-lipoxygenase)
- AMOTL2 (angiomotin like 2)
- ANKRD12 (ankyrin repeat domain 12)
- ANLN (anillin, actin binding protein)
- AR (androgen receptor)
- ARRB1 (arrestin beta 1)
- ATP6V1E1 (ATPase H+ transporting V1 subunit E1)
- BCAR1 (BCAR1 scaffold protein, Cas family member)
- BECN1 (beclin 1)
- BICD2 (BICD cargo adaptor 2)
- C1QL4 (complement C1q like 4)
- CARD9 (caspase recruitment domain family member 9)
- CBL (Cbl proto-oncogene)
- CBLB (Cbl proto-oncogene B)
- CCNL2 (cyclin L2)
- CCR1 (C-C motif chemokine receptor 1)
- CD36 (CD36 molecule (CD36 blood group))
- CD46 (CD46 molecule)
- CDC37 (cell division cycle 37, HSP90 cochaperone)
- CDH1 (cadherin 1)
- CDKN1B (cyclin dependent kinase inhibitor 1B)
- CEP57L1 (centrosomal protein 57 like 1)
- CEP83 (centrosomal protein 83)
- CHMP1A (charged multivesicular body protein 1A)
- CIMAP3 (ciliary microtubule associated protein 3)
- CPSF6 (cleavage and polyadenylation specific factor 6)
- CSF1R (colony stimulating factor 1 receptor)
- CTNNB1 (catenin beta 1)
- CTNND1 (catenin delta 1)
- CTTN (cortactin)
- CUL7 (cullin 7)
- CYP2S1 (cytochrome P450 family 2 subfamily S member 1)
- CYP51A1 (cytochrome P450 family 51 subfamily A member 1)
- DBN1 (drebrin 1)
- DDIT4L (DNA damage inducible transcript 4 like)
- DENND2C (DENN domain containing 2C)
- DES (desmin)
- DOK1 (docking protein 1)
- DOK2 (docking protein 2)
- DRC4 (dynein regulatory complex subunit 4)
- DTX3 (deltex E3 ubiquitin ligase 3)
- DUSP22 (dual specificity phosphatase 22)
- DVL2 (dishevelled segment polarity protein 2)
- DYNLT1 (dynein light chain Tctex-type 1)
- EFS (embryonal Fyn-associated substrate)
- EGFR (epidermal growth factor receptor)
- ELAVL1 (ELAV like RNA binding protein 1)
- EPHB2 (EPH receptor B2)
- FAF2 (Fas associated factor family member 2)
- FAS (Fas cell surface death receptor)
- FASLG (Fas ligand)
- FGFR1 (fibroblast growth factor receptor 1)
- FGR (FGR proto-oncogene, Src family tyrosine kinase)
- FLACC1 (flagellum associated containing coiled-coil domains 1)
- FLOT1 (flotillin 1)
- FN1 (fibronectin 1)
- FUNDC1 (FUN14 domain containing 1)
- FXR1 (FMR1 autosomal homolog 1)
- FXR2 (FMR1 autosomal homolog 2)
- FYN (FYN proto-oncogene, Src family tyrosine kinase)
- FYTTD1 (forty-two-three domain containing 1)
- GAB1 (GRB2 associated binding protein 1)
- GFAP (glial fibrillary acidic protein)
- GJB7 (gap junction protein beta 7)
- GP6 (glycoprotein VI platelet)
- GPR35 (G protein-coupled receptor 35)
- GRPEL2 (GrpE like 2, mitochondrial)
- HNRNPH1 (heterogeneous nuclear ribonucleoprotein H1)
- HOXB5 (homeobox B5)
- HSP90AA1 (heat shock protein 90 alpha family class A member 1)
- HSP90AB1 (heat shock protein 90 alpha family class B member 1)
- IKZF3 (IKAROS family zinc finger 3)
- ILF2 (interleukin enhancer binding factor 2)
- JAKMIP1 (janus kinase and microtubule interacting protein 1)
- JSRP1 (junctional sarcoplasmic reticulum protein 1)
- KHDRBS1 (KH RNA binding domain containing, signal transduction associated 1)
- KIFAP3 (kinesin associated protein 3)
- KIT (KIT proto-oncogene, receptor tyrosine kinase)
- KSR1 (kinase suppressor of ras 1)
- LAMP1 (lysosome associated membrane protein 1)
- LASP1 (LIM and SH3 protein 1)
- LIMA1 (LIM domain and actin binding 1)
- LIMCH1 (LIM and calponin homology domains 1)
- LIN7C (lin-7 cell polarity scaffold C)
- MAPRE1 (microtubule associated protein RP/EB family member 1)
- MED21 (mediator complex subunit 21)
- MED28 (mediator complex subunit 28)
- MET (MET proto-oncogene, receptor tyrosine kinase)
- MYH9 (myosin heavy chain 9)
- NEDD4 (NEDD4 E3 ubiquitin protein ligase)
- NFKBIA (NFKB inhibitor alpha)
- NHERF1 (NHERF family PDZ scaffold protein 1)
- NIF3L1 (NGG1 interacting factor 3 like 1)
- NPHS1 (NPHS1 adhesion molecule, nephrin)
- NSUN2 (NOP2/Sun RNA methyltransferase 2)
- OCLN (occludin)
- OCRL (OCRL inositol polyphosphate-5-phosphatase)
- OGT (O-linked N-acetylglucosamine (GlcNAc) transferase)
- OLIG1 (oligodendrocyte transcription factor 1)
- PAK2 (p21 (RAC1) activated kinase 2)
- PAN2 (poly(A) specific ribonuclease subunit PAN2)
- PCDHGC3 (protocadherin gamma subfamily C, 3)
- PDCD6IP (programmed cell death 6 interacting protein)
- PDGFRB (platelet derived growth factor receptor beta)
- PDLIM7 (PDZ and LIM domain 7)
- PECAM1 (platelet and endothelial cell adhesion molecule 1)
- PICK1 (protein interacting with PRKCA 1)
- PLEKHA7 (pleckstrin homology domain containing A7)
- PPP1CB (protein phosphatase 1 catalytic subunit beta)
- PRUNE2 (prune homolog 2 with BCH domain)
- PSMA1 (proteasome 20S subunit alpha 1)
- PTEN (phosphatase and tensin homolog)
- PTK2 (protein tyrosine kinase 2)
- PXN (paxillin)
- RASA1 (RAS p21 protein activator 1)
- RPL10 (ribosomal protein L10)
- SERPINB2 (serpin family B member 2)
- SH3GLB2 (SH3 domain containing GRB2 like, endophilin B2)
- SLC16A14 (solute carrier family 16 member 14)
- SLC25A11 (solute carrier family 25 member 11)
- SLC30A4 (solute carrier family 30 member 4)
- SNAP23 (synaptosome associated protein 23)
- SOCS3 (suppressor of cytokine signaling 3)
- SOCS7 (suppressor of cytokine signaling 7)
- SPRR2A (small proline rich protein 2A)
- SSBP3 (single stranded DNA binding protein 3)
- THAP1 (THAP domain containing 1)
- TMEM17 (transmembrane protein 17)
- TMEM185A (transmembrane protein 185A)
- TNK2 (tyrosine kinase non receptor 2)
- TRAF2 (TNF receptor associated factor 2)
- TRAF6 (TNF receptor associated factor 6)
- TRIM5 (tripartite motif containing 5)
- TRPV4 (transient receptor potential cation channel subfamily V member 4)
- TSGA10IP (testis specific 10 interacting protein)
- TSR1 (TSR1 ribosome maturation factor)
- VCAM1 (vascular cell adhesion molecule 1)
- YAP1 (Yes1 associated transcriptional regulator)
- ZBTB8A (zinc finger and BTB domain containing 8A)
- ZC2HC1A (zinc finger C2HC-type containing 1A)
- ZNF438 (zinc finger protein 438)
- ZNF512B (zinc finger protein 512B)
